Curated Gene Ontology annotations of one organism
Evidence codes: ISS sequence or structural similarity

cytoplasm (cellular component, GO:0005737)
- RPL11 (Large ribosomal subunit protein uL5): located in, ISS

nucleus (cellular component, GO:0005634)
- RPL11: located in, ISS

Organism: Leishmania chagasi
